# Adenosine Triphosphate

Organism: Homo sapiens
Source: Harmonizome dataset CTD Gene-Chemical Interactions
Set type: chemical
Association: gene-chemical associations by manual literature curation
Measurement: association by literature curation

Genes (137):
ABCA8 ABCB1 ABCB11 ABCC1 ABCC2 ABCC3 ABCC4 ABCC6 ABCC8 ABL1 ADCYAP1 AHR AKT1 ALK ANXA1 ARRB2 ASIC1 ASIC2 ASIC3 ATP7A ATP7B ATP8B1 AVP BCL2 BCR
CABIN1 CALCA CASP1 CASP4 CFTR CHORDC1 COMT CPT2 CRKL CSNK2A1 CSNK2B CSTB DMD ENPP7 F2 GAPDH GH1 GJA1 GSTP1 HIF1A HMGB1 HSP90AA1 HSPA5 HSPB1 HSPD1
ICAM1 IFNG IL12B IL18 IL1B IL6 INS ITGB1BP2 JUN KCNJ15 KHK KIF5A LEP LIPE LPL MAP2K1 MAPK1 MAPK3 MMP9 MT-ATP6 MT-CO3 NADSYN1 NCS1 NFATC1 NFATC3
NFKBIA NGF NLRP3 NOLC1 NOS2 NOS3 NPY OAS1 OXT P2RX2 P2RX3 P2RX4 P2RX7 P2RY1 P2RY11 P2RY13 P2RY2 P2RY4 P2RY6 PANX1 PARP1 PFKM PGP PIK3CA PIK3R1
PLA2G4A PLAU PML PPARA PPP5C PRDX2 PRKCA PTGS2 PYCARD RALBP1 RELA SELL SFTPA1 SFTPA2 SFTPB SFTPC SIRT1 SIRT3 SLC25A14 SLC2A1 SLC46A1 SLC5A5 SOD1 SOD2 SUGT1
TAC1 TALDO1 TIMM17A TNF TP53 TRPM4 TRPV1 TSHB TXN UCP1 UCP2 UCP3

Link: http://ctdbase.org/detail.go?type=chem&acc=D000255
